# alimentary system mesentery

Organism: Mus musculus
Source: Alliance of Genome Resources curated wild-type expression
Aspect: anatomical structure

Genes expressed here (5):
- Ddx4 (DEAD box helicase 4): (TS17, immunohistochemistry) PMID:26834021
- Flt4 (FMS-like tyrosine kinase 4): (TS20, RNA in situ) PMID:9012504
- Sparcl1 (SPARC-like 1): (TS19, RNA in situ) PMID:10611244
- Sycp3 (synaptonemal complex protein 3): (TS17, immunohistochemistry) PMID:26834021
- Vegfc (vascular endothelial growth factor C): (TS20, RNA in situ) PMID:9012504

Further genes annotated to more specific terms (263):
Il33, Rln1, Myh10, Casp8, Tmsb10, Pou5f1, Ube2e2, Lama4, Cldn12, Acsl5, Dazl, Hexim1, Ypel3, Hoxd1, Samd9l, Ube2g1, Adam8, Psmf1, Emg1, Muc16, Sacm1l, Dppa3, Slc45a3, Foxd3, Snai2,
Rrm1, Gask1b, Madcam1, Tnfsf10, Cck, Ikzf5, Ctnnb1, Qsox1, Dact1, Trim2, Ptpn14, Reg2, Msx1, Cyp26a1, Ccl9, Mpzl1, Prox1, Rbp4, Foxc2, Srsf11, Atp6v0a4, Thbd, Ccnt2, Aldoa, Map3k8,
Nin, Zzef1, Ikzf3, Cul1, Cd55b, Dnase1l2, P2ry13, Siglec1, Il6ra, Afap1l2, Actg1, Galp, Gna13, Tnpo2, Lum, Frmd4b, Npsr1, Hbq1a, Lamtor1, Sst, Ift43, Evi2b, Tgfb3, Nup62, Lef1,
Gal, Penk, Tgfb2, Dpm3, Ap4e1, Oxtr, Reln, Nudt14, Fam20a, Fzd4, Rln3, Ncoa5, Fancc, D1Pas1, Inpp5e, Pcdh18, Nkx2-3, Tbx18, Igsf9, Fut4, Igfbp7, S100a10, Pom121, Zbtb5, Isl1,
Podn, Prg3, Caskin2, Ddx39a, Etfbkmt, Nfix, Fanca, Barx1, Nkx3-2, Hbb-bh2, Slit2, Fth1, Izumo1r, S100a1, Zfp871, Cd3e, Fancg, Nxn, Nfil3, Gpr20, F13a1, Slc2a2, Bmp4, Pitx2, Rufy3,
Tgm3, Pdpn, Trpc6, Trim59, Rasd1, Fzd2, Sdc4, Il7, Kif2c, Vti1a, Bacc1, Cd34, Arap1, Atp13a2, Pin1, Jtb, Sik1, Wnt4, Zhx3, Inf2, Apln, Hspg2, Tatdn2, Rabl6, Orai1,
Lrrfip1, Phpt1, Ncoa1, Cavin3, Dbn1, Aph1a, Ace, Tyms, Msx2, Parp11, Cdh2, Casc3, Cxcl12, Rnf10, Pigq, Tdrp, Erf, C1qtnf7, Enpep, Sulf1, Bcl7b, Ptma, Adra2a, Cyp7b1, Arf1,
D030025E07Rik, Acvr1, Mat2a, Tmem184b, Arhgef15, Sgpl1, Tie1, Frem1, Tgfb1, Hsp90aa1, Crabp1, Edn2, Nell2, Nr1h3, Vcan, Pum2, Ets1, Ranbp2, Slc39a5, Cdk9, Wbp1l, Adgre1, Prdm1, Zfyve21, Acta2,
Socs1, Kit, Trpc5, Emx2, Tmem119, Axin2, Prkab1, C9orf72, Shroom3, Synm, Wt1, Uts2, Thbs1, Dctn2, Ar, Sfrp2, Klf9, Ube3c, Ube2j1, Hlx, Clspn, Itga2b, Itga9, Rarb, Wnt11,
Ptprc, Adam12, Fras1, AI837181, Prr15l, Cdkn1a, Septin5, Fam241a, Sulf2, Smim8, Alpl, Nmral1, Frmd5, Osmr, Mettl28, Coro1a, Lgi3, Vps39, Zfpm2, Ddrgk1, Amigo3, Abca3, Bmi1, Adcyap1r1, Prelp,
Ppp4r2, Nsrp1, Arih2, Pecam1, Lta, Rbp1, Elmo3, Gpx1, Tmub2, Ccr6, Lyve1, Flrt1, Ch25h

Identifier: EMAPA:37068
Parent terms: part of alimentary system
Child terms with annotated genes: gut mesentery (268)
